Organism: Homo sapiens
Source: DSigDB
Evidence: PubChem bioassay activity

Targets (3):
- DRD3 (dopamine receptor D3)
- GLA (galactosidase alpha): Potency 10.0 uM
- KCNH2 (potassium voltage-gated channel subfamily H member 2): Potency 2.2387 uM

Compound: NAN-190 hydrobromide
